microRNA set: Pax1
Species: Mus musculus
Database: miEAA, miRTarBase mature

microRNAs (1):
mmu-miR-3062-5p
